# Anions

Organism: Homo sapiens
Source: Harmonizome dataset CTD Gene-Chemical Interactions
Set type: chemical
Association: gene-chemical associations by manual literature curation
Measurement: association by literature curation

Genes (7):
- KCNE3 (potassium voltage-gated channel subfamily E regulatory subunit 3)
- KCNN4 (potassium calcium-activated channel subfamily N member 4)
- KCNQ1 (potassium voltage-gated channel subfamily Q member 1)
- SLC22A6 (solute carrier family 22 member 6)
- SLC22A7 (solute carrier family 22 member 7)
- SLC22A8 (solute carrier family 22 member 8)
- SLC22A9 (solute carrier family 22 member 9)

Link: http://ctdbase.org/detail.go?type=chem&acc=D000838
